Organism: Homo sapiens
Source: miEAA, NPInter mature

microRNAs (23):
hsa-miR-185-3p hsa-miR-362-5p hsa-miR-874-3p hsa-miR-329-3p hsa-miR-485-3p hsa-miR-378h hsa-miR-378d hsa-miR-378a-5p hsa-miR-378f hsa-miR-486-3p hsa-miR-133b hsa-miR-378i hsa-miR-1298-5p hsa-miR-422a hsa-miR-378c hsa-miR-339-5p hsa-miR-744-3p hsa-miR-378e hsa-miR-296-3p hsa-miR-760 hsa-miR-4644 hsa-miR-4306 hsa-miR-378b

microRNA set: GLIS3
